Organism: Bos taurus
Source: Gene Ontology annotations
Aspect: biological process
Evidence codes: IEA electronic annotation; ISS sequence or structural similarity

Genes annotated directly (1):
- CAMK2B (calcium/calmodulin dependent protein kinase II beta): involved in, ISS

Genes annotated directly: involved in, IEA (5):
- ANAPC2 (anaphase promoting complex subunit 2)
- CDC20 (cell division cycle 20)
- DAB2IP (DAB2 interacting protein)
- NEUROD2 (neuronal differentiation 2)
- RELN (reelin)

GO term: positive regulation of synapse maturation
Any process that increases the extent of synapse maturation, the process that organizes a synapse so that it attains its fully functional state.
Identifier: GO:0090129
Parent terms: is a positive regulation of developmental process; is a positive regulation of cellular component organization; is a regulation of synapse maturation
Regulates: positively regulates synapse maturation
